Gene list: positive regulation of chromatin silencing (GO:0031937)
Species: Drosophila melanogaster
Database: FlyEnrichr library GO Biological Process GeneRIF Predicted zscore
Set type: genes predicted for the term from their co-expression with genes already linked to it

Genes (9):
- HmgD (High mobility group protein D)
- Ino80 (INO80 complex subunit)
- Lam (Lamin)
- BubR1 (Bub1-related kinase)
- Chro (Chromator)
- Hrb87F (Heterogeneous nuclear ribonucleoprotein at 87F)
- hyx (hyrax)
- Cap-D2 (CAP-D2 condensin subunit)
- Pabp2 (Pabp2)
